# PMC6921227-mmc3.docx-1-Class3 DOWN

Organism: Homo sapiens
Source: Enrichr library Rummagene signatures
Set type: gene sets mined from supplementary tables of open-access papers
Resource: https://rummagene.com/

Labelled down (108):
- ABCC3 (ATP binding cassette subfamily C member 3)
- ADHFE1 (alcohol dehydrogenase iron containing 1)
- AHNAK2 (AHNAK nucleoprotein 2)
- AIM2 (absent in melanoma 2)
- ALDH1L1 (aldehyde dehydrogenase 1 family member L1)
- AMT (aminomethyltransferase)
- ANXA10 (annexin A10)
- ANXA8 (annexin A8)
- ANXA8L1 (annexin A8 like 1)
- AQP3 (aquaporin 3 (Gill blood group))
- ATOH8 (atonal bHLH transcription factor 8)
- ATP2B4 (ATPase plasma membrane Ca2+ transporting 4)
- BMP7 (bone morphogenetic protein 7)
- CA12 (carbonic anhydrase 12)
- CAPN8 (calpain 8)
- CAPNS2 (calpain small subunit 2)
- CCND1 (cyclin D1)
- CCND2 (cyclin D2)
- CD44 (CD44 molecule (IN blood group))
- CDC42EP5 (CDC42 effector protein 5)
- CDKN1A (cyclin dependent kinase inhibitor 1A)
- CLCA4 (chloride channel accessory 4)
- CNN2 (calponin 2)
- COL16A1 (collagen type XVI alpha 1 chain)
- COL17A1 (collagen type XVII alpha 1 chain)
- COL4A5 (collagen type IV alpha 5 chain)
- CRTAC1 (cartilage acidic protein 1)
- CTSE (cathepsin E)
- CYP2S1 (cytochrome P450 family 2 subfamily S member 1)
- CYP3A5 (cytochrome P450 family 3 subfamily A member 5)
- DGLUCY (D-glutamate cyclase)
- DLC1 (DLC1 Rho GTPase activating protein)
- DUOX1 (dual oxidase 1)
- EPHB6 (EPH receptor B6)
- EPHX2 (epoxide hydrolase 2)
- ERN2 (endoplasmic reticulum to nucleus signaling 2)
- FABP4 (fatty acid binding protein 4)
- FAM3D (FAM3 metabolism regulating signaling molecule D)
- FGFR3 (fibroblast growth factor receptor 3)
- FOS (Fos proto-oncogene, AP-1 transcription factor subunit)
- FOSB (FosB proto-oncogene, AP-1 transcription factor subunit)
- FOXC1 (forkhead box C1)
- FRMD6 (FERM domain containing 6)
- GMFG (glia maturation factor gamma)
- GPC1 (glypican 1)
- GPR15LG (G protein-coupled receptor 15 ligand)
- GPSM3 (G protein signaling modulator 3)
- GSDME (gasdermin E)
- HOXB5 (homeobox B5)
- HOXB8 (homeobox B8)
- HSD17B2 (hydroxysteroid 17-beta dehydrogenase 2)
- HSPA1A (heat shock protein family A (Hsp70) member 1A)
- IGF2 (insulin like growth factor 2)
- IGFBP6 (insulin like growth factor binding protein 6)
- INKA1 (inka box actin regulator 1)
- IRX3 (iroquois homeobox 3)
- ITGA2 (integrin subunit alpha 2)
- ITGA3 (integrin subunit alpha 3)
- JAG1 (jagged canonical Notch ligand 1)
- KLHL3 (kelch like family member 3)
- KRT13 (keratin 13)
- KRT17 (keratin 17)
- KRT5 (keratin 5)
- LAMB3 (laminin subunit beta 3)
- LFNG (LFNG O-fucosylpeptide 3-beta-N-acetylglucosaminyltransferase)
- LPAR6 (lysophosphatidic acid receptor 6)
- LTBP4 (latent transforming growth factor beta binding protein 4)
- LY6D (lymphocyte antigen 6 family member D)
- MROH2A (maestro heat like repeat family member 2A)
- MST1R (macrophage stimulating 1 receptor)
- MYH11 (myosin heavy chain 11)
- NOTCH1 (notch receptor 1)
- NSG1 (neuronal vesicle trafficking associated 1)
- NXN (nucleoredoxin)
- PADI3 (peptidyl arginine deiminase 3)
- PLA2G10 (phospholipase A2 group X)
- PLCD3 (phospholipase C delta 3)
- PLEKHG3 (pleckstrin homology and RhoGEF domain containing G3)
- PNCK (pregnancy up-regulated nonubiquitous CaM kinase)
- PROM2 (prominin 2)
- PTGS1 (prostaglandin-endoperoxide synthase 1)
- PVALB (parvalbumin)
- PYROXD2 (pyridine nucleotide-disulphide oxidoreductase domain 2)
- S100A2 (S100 calcium binding protein A2)
- S100A3 (S100 calcium binding protein A3)
- SEMA6A (semaphorin 6A)
- SH3PXD2A (SH3 and PX domains 2A)
- SLC7A4 (solute carrier family 7 member 4)
- SLIT3 (slit guidance ligand 3)
- SLITRK6 (SLIT and NTRK like family member 6)
- SOX15 (SRY-box transcription factor 15)
- SPOCD1 (SPOC domain containing 1)
- SRPX2 (sushi repeat containing protein X-linked 2)
- ST3GAL5 (ST3 beta-galactoside alpha-2,3-sialyltransferase 5)
- ST6GALNAC2 (ST6 N-acetylgalactosaminide alpha-2,6-sialyltransferase 2)
- SYT8 (synaptotagmin 8)
- SYTL1 (synaptotagmin like 1)
- TESC (tescalcin)
- TFPI (tissue factor pathway inhibitor)
- TMPRSS4 (transmembrane serine protease 4)
- TNFRSF10A (TNF receptor superfamily member 10a)
- TNFRSF10B (TNF receptor superfamily member 10b)
- TNFRSF10C (TNF receptor superfamily member 10c)
- TNFRSF10D (TNF receptor superfamily member 10d)
- TNNI2 (troponin I2, fast skeletal type)
- TRIB2 (tribbles pseudokinase 2)
- TUBG2 (tubulin gamma 2)
- WNT10A (Wnt family member 10A)

Study: PMC6921227
